Gene set: TYROBP+ CD74+ Layer 1-6 Microglia CL0000129
Species: Homo sapiens
Database: Enrichr library Azimuth Cell Types 2021
Set type: marker genes of a cell type
Resource: https://azimuth.hubmapconsortium.org/

Genes (10):
APBB1IP, CD74, CX3CR1, DOCK8, FYB1, P2RY12, PTPRC, SLCO2B1, TBXAS1, TYROBP
